# 12371964-Table1

Organism: Homo sapiens
Source: Harmonizome dataset GeneSigDB Published Gene Signatures
Set type: PubMedID
Association: gene-PubMedID associations by PubMedID of publication reporting gene signature
Measurement: association by data aggregation

Genes (50):
GTF2I IRAK1 PTGS2 NFKBIA NT5C2 DNAJB1 PDE4B GSK3A SAT1 SART3 ARL6IP1 DUSP2 HMGB1 PF4 NME2 RAC1 PCMT1 TNXB NEDD8 TUBA4A CD302 TNFAIP3 PSMA4 ICAM1 ELF4
TNF CD83 IER3 RPS29 RHOA SNRPN FZD9 TAF4 IL1B CXCL2 CCL4 AP2S1 ARHGDIG RPL41 CCL3 YWHAE KIAA0232 KARS1 PRR15L FGF3 HSPA8 LPGAT1 FTH1 HAL CCL5

Study: PMID:12371964
Link: http://genesigdb.org/genesigdb/signaturedetail.jsp?signatureId=12371964-Table1
